ACSL4
Homo sapiens, miEAA, miRTarBase mature

microRNAs (67):
- hsa-miR-5692b
- hsa-miR-507
- hsa-miR-30a-5p
- hsa-miR-3680-3p
- hsa-miR-4295
- hsa-miR-518a-5p
- hsa-miR-580-5p
- hsa-miR-33a-5p
- hsa-miR-548az-5p
- hsa-miR-33b-5p
- hsa-miR-519b-3p
- hsa-miR-142-3p
- hsa-miR-130b-3p
- hsa-miR-106a-5p
- hsa-miR-205-5p
- hsa-miR-186-5p
- hsa-miR-190a-3p
- hsa-miR-410-3p
- hsa-miR-578
- hsa-miR-4789-3p
- hsa-miR-448
- hsa-miR-3658
- hsa-miR-301a-3p
- hsa-miR-5692c
- hsa-miR-3662
- hsa-miR-16-1-3p
- hsa-miR-130a-3p
- hsa-miR-212-3p
- hsa-miR-450b-5p
- hsa-miR-4477a
- hsa-miR-144-3p
- hsa-miR-374a-5p
- hsa-miR-8485
- hsa-miR-19b-3p
- hsa-miR-3163
- hsa-miR-6507-5p
- hsa-miR-374b-5p
- hsa-miR-519c-3p
- hsa-miR-429
- hsa-miR-1298-5p
- hsa-miR-557
- hsa-miR-378a-3p
- hsa-miR-8084
- hsa-miR-548t-5p
- hsa-miR-129-5p
- hsa-miR-132-3p
- hsa-miR-369-3p
- hsa-miR-527
- hsa-miR-106b-5p
- hsa-miR-19a-3p
- hsa-miR-526b-3p
- hsa-miR-375-3p
- hsa-miR-301b-3p
- hsa-miR-17-5p
- hsa-miR-5011-5p
- hsa-miR-93-5p
- hsa-miR-519d-3p
- hsa-miR-454-3p
- hsa-miR-586
- hsa-miR-200b-3p
- hsa-miR-20a-5p
- hsa-miR-20b-5p
- hsa-miR-200c-3p
- hsa-miR-519a-3p
- hsa-miR-26a-1-3p
- hsa-miR-3666
- hsa-miR-34a-5p
